Organism: Homo sapiens
Source: Enrichr library Rummagene signatures
Set type: gene sets mined from supplementary tables of open-access papers
Resource: https://rummagene.com/

Labelled down (18):
MYCN KLHDC8A ZC3H12A SRF KCTD11 BHLHE40 ARL4C SLC2A1 F2RL1 PLAU GCNT2 PARD6B F3 IER5L SPRY4 SLC25A25 ANKRD1 MOB3A

Gene list: PMC4450512-elife07186s003.xlsx-1hr-FGF LY Down
Study: PMC4450512
